Organism: Gallus gallus
Source: miEAA, miRBase Seed family mature

microRNAs (1):
- gga-miR-1638

microRNA set: UAGUUUG
